Organism: Homo sapiens
Source: ChEA3 tissue library, colon
Content: genes co-expressed with the factor in samples of this tissue

Co-expressed genes (300):
SPIN2B, TMEM11, FDX1, CISD1, COMMD3-BMI1, TECR, TM9SF1, CIDECP1, CYP39A1, RP11-599B13.6, LAMTOR1, NDUFA12, POLD4, COMMD5, HMGN3, TSPO, BOLA2, PMS2P7, CIAPIN1, RBKS, HCFC1R1, SOX30, BTD, ALKBH3, SNRNP40,
DTNBP1, ATG5, NAA38, RABAC1, GEMIN7, PEX16, CDK2AP2, ABHD13, PIGBOS1, AUP1, ZXDA, RBM42, ASCC1, ZNF691, TOP3A, BLOC1S2, SCFD1, HGH1, OCEL1, P2RY6, HSD17B1, ATP6V1G1, DEGS2, RBM45, PEX14,
LXN, ZDHHC13, MPC1, SLC35E2A, ABHD8, MRPL44, PRR34, PCTP, SLC25A38, PLEKHB1, SLC25A53, NDUFB2, RPF1, DUSP28, MRPS6, AC104532.2, PRRT3, TREX1, ZNHIT6, CTC-487M23.8, KRTCAP2, NDUFB6, RP11-561C5.4, ZNF576, PIK3R4,
MICOS13, C1orf122, RAB19, C12orf43, RNF146, NTHL1, PTGER2, IFIH1, FAM120AOS, THAP3, SSBP2, SPATA2L, PMS2P4, MRPL48, TPST2, TCN2, DNAJC17, CDK9, METTL25, WDR48, CD58, SSR3, ABCC11, DFFB, TANGO2,
PEDS1, TIGAR, PIN1, DPAGT1, OTUB1, ZNF767P, DCAKD, RAB11B, BOLA3, HIC1, BLOC1S4, SGK3, GALT, PIGF, FSAF1, RP11-977G19.10, TIMM10B, ARV1, BCL2L2-PABPN1, UBALD2, ABI3, ATP5PO, EXOSC3, LACTB, TAB1,
TEFM, MED29, ZNF706, MIF4GD, CENPM, COX17, RP11-80H5.5, SMIM11B, SLC29A3, NPHP3-ACAD11, CCDC159, REEP4, ACTR3C, TAPBP, KGD4, TMEM238, SUGT1, RNF5, ZNF786, CXCR3, ZNF687, HAUS7, EMC4, CAAP1, CHMP6,
WDR83OS, LMAN2L, HACE1, DHRSX, SRD5A3, PRMT7, HEATR3, PSMD10, RP11-77K12.1, DR1, LEMD3, RP11-196G11.1, GCFC2, IGKV1-39, DAD1, TMBIM1, HSD17B7P2, PDSS2, CASP9, NUP42, PIP4P2, PFDN2, TBC1D31, ATP6V0D1, POLR2I,
DYRK4, UBE2E2, CRBN, ZNRF2, ACBD3, RP11-1021N1.1, MARCHF3, SPA17, TNFSF10, TRIP4, ACOX3, TATDN1, U2AF1, MAGEH1, RNLS, TMEM238L, C19orf53, COMMD7, STOML1, FXYD1, IQSEC2, UFM1, BIN3, MPV17, C10orf95,
ATP5IF1, ATP5MJ, DDX20, UBE2L3, HCG4P7, PRSS3, GGT5, TSTD1, SH3BGRL3, ZNF226, DNAJB6, TMEM185A, MAIP1, FAM162A, FARS2, AC011513.3, PLSCR1, DCAF6, RABL3, CLEC3B, HTRA2, CDPF1, ZBTB45, MIEN1, CSTF1,
TYROBP, KRTCAP3, NOL7, RP11-371E8.4, OXNAD1, MS4A4A, POMK, ALG9, MRPL43, LRRC24, CH17-270A2.2, CMTM7, RP4-613B23.5, SPSB1, SNAPC2, PEX11B, TMEM134, HSD17B10, ELOB, SPRYD4, TMEM69, MED19, SRPRB, AGK, TMEM143,
MFSD6L, TICAM2, CKLF, BRMS1, NELFE, TSLIG1, COPS5, HSP90AB4P, RRAS, HCG4B, PRIMPOL, F8A3, ATOH1, WASH3P, UQCC5, PPAN, TBC1D10A, ZNF232, ZNF282, ERCC1, MAP1LC3A, CCL28, SNU13, NDUFA7, TMEM171,
BLNK, METAP1, PPP1R7, DMAC1, ABHD14B, SLC38A12, RWDD3, GARIN5A, ZFP64, FKBP2, SIGIRR, ECD, METTL5, NUP62CL, RP5-862P8.3, JOSD2, ZNF346, RPP25L, BLVRB, YIPF2, CRB3, DDX49, ELF2, ATP6V1E1, RBX1

Transcription factor: ZNF771 (zinc finger protein 771)
